ErbB4 signaling events
Mus musculus, NCI-Nature Pathway Interaction Database, Enrichment Map gene sets

Note: members projected from human orthologs

Genes (34):
- Adam17 (a disintegrin and metallopeptidase domain 17)
- Btc (betacellulin, epidermal growth factor family member)
- Cbfa2t3 (CBFA2/RUNX1 translocation partner 3)
- Dlg4 (discs large MAGUK scaffold protein 4)
- Erbb2 (erb-b2 receptor tyrosine kinase 2)
- Erbb4 (erb-b2 receptor tyrosine kinase 4)
- Ereg (epiregulin)
- Fyn (Fyn proto-oncogene, Src family tyrosine kinase)
- Grb2 (growth factor receptor bound protein 2)
- Grin2b (glutamate receptor, ionotropic, NMDA2B (epsilon 2))
- Hbegf (heparin-binding EGF-like growth factor)
- Itch (itchy, E3 ubiquitin protein ligase)
- Jak2 (Janus kinase 2)
- Lrig1 (leucine-rich repeats and immunoglobulin-like domains 1)
- Mapk1 (mitogen-activated protein kinase 1)
- Mapk3 (mitogen-activated protein kinase 3)
- Mdm2 (MDM2 proto-oncogene)
- Ncor1 (nuclear receptor co-repressor 1)
- Nrg1 (neuregulin 1)
- Nrg2 (neuregulin 2)
- Nrg3 (neuregulin 3)
- Nrg4 (neuregulin 4)
- Pik3ca (phosphatidylinositol-4,5-bisphosphate 3-kinase catalytic subunit alpha)
- Pik3cb (phosphatidylinositol-4,5-bisphosphate 3-kinase catalytic subunit beta)
- Pik3r1 (phosphoinositide-3-kinase regulatory subunit 1)
- Prl (prolactin)
- Prlr (prolactin receptor)
- Shc1 (src homology 2 domain-containing transforming protein C1)
- Stat5a (signal transducer and activator of transcription 5A)
- Stat5b (signal transducer and activator of transcription 5B)
- Tab2 (TGF-beta activated kinase 1/MAP3K7 binding protein 2)
- Wwox (WW domain-containing oxidoreductase)
- Wwp1 (WW domain containing E3 ubiquitin protein ligase 1)
- Yap1 (yes-associated protein 1)
